# L-alanine import across plasma membrane

Organism: Macaca mulatta
Source: Gene Ontology annotations
Aspect: biological process
Evidence codes: IBA biological aspect of ancestor; IEA electronic annotation

The directed import of L-alanine from the extracellular region across the plasma membrane and into the cytosol.

Genes annotated directly (4):
- SLC1A4 (solute carrier family 1 member 4): involved in, IEA
- SLC38A4 (solute carrier family 38 member 4): involved in, IEA
- SLC3A2 (solute carrier family 3 member 2): involved in, IBA; IEA
- SLC7A8 (solute carrier family 7 member 8): involved in, IEA

Identifier: GO:1904273
Parent terms: is a amino acid import across plasma membrane; is a L-alanine transmembrane transport
